Organism: Homo sapiens
Source: ChEA3 tissue library, other lower GI
Content: genes co-expressed with the factor in samples of this tissue

Co-expressed genes (300):
RP11-267J23.4, GOLGA2P8, DDN, FAM238B, RPL23AP52, RP11-727A23.1, GPR146, NR2E3, RP5-875O13.6, RPL23AP87, RP11-506K19.1, GS1-114I9.3, RP13-210D15.4, CDRT15P1, MANEAL, TMEM139, RP11-464D20.2, HCAR2, IGHGP, SYNJ2BP-COX16, RRN3P2, PGAM1P5, PDXDC1, RP11-508N22.9, RP11-17M15.2,
FDPSP3, TMEM191B, RP11-458D21.5, SP140, RP11-697N18.3, ZNF831, AC027682.1, LA16C-306E5.2, RP11-294C11.11, RP11-167N24.3, IGKJ2, FMO2, TBC1D26, RP11-343C2.7, BRI3BP, RP5-937E21.8, BTG1P1, AC245100.1, SMPDL3B, MALL, CTXN2, TMEM238L, RP11-403I13.4, SULT1A3, RP11-574E24.3,
RP11-529I21.2, PDXDC2P, NME2P1, RP11-481L19.2, RP11-481L19.3, LY6L, IGKC, SIGLEC6, CMTM2, CALHM6, SERPINA15P, BMS1P7, AKR1C8, RP11-1223D19.2, ZBTB45P1, ANTXRLP1, AF213884.1, HCG27, RP11-345F18.1, TRGV4, RP11-123K3.4, CRHBP, AC096579.13, ANTXRL, OR2U1P,
CEACAM20, OR8B1P, RBMY2TP, PHB1P8, RP11-69H7.2, PPP1R2P1, FBP2, API5P2, NBPF4, AC025263.3, VENTXP6, RP11-15B24.3, TRBV27, SLC25A24P1, RP11-236F9.2, GAPDHS, CPLX3, ST3GAL1P1, TRGV1, AC005838.2, PTMAP4, KRT89P, TRBV11-1, RP11-433C9.3, LILRP2,
RP11-586K12.13, NBPF6, CTD-2134P3.2, TRGV3, DNMT3L, RP11-403I13.9, GS1-600G8.4, FOXD3, FAM74A3, AC130709.1, NBPF5P, FAM238A, CYP4F23P, HMGN2P47, ATXN3L, TMEM247, SEC16B, ENPP7P7, FAM187B2P, PFN1P9, MOXD2P, OR5BK1P, LRRC77P, PDZK1P1, RP11-12A20.11,
PFN1P3, RP1-172N19.1, RP11-141C7.5, GPR79P, RP11-100G15.12, RBMY2EP, ENPP7P3, PKD1L3, BMS1P21, AC007228.8, UBE2L2, AC114737.3, MT1CP, SLC25A24P2, RP11-392E22.5, TRBV11-3, RP3-370M22.8, RP11-440I14.4, OR10Y1P, RP11-368M16.7, RP11-343C2.9, SLC6A21P, RP11-84A14.6, DEFB109B, RP11-303G3.6,
HSFY2, GLUD1P6, CCDC196, HCG22, MGAM2, RP11-157L3.6, TRGV5, HNRNPA1P9, NIPA2P1, PRAC2, NBPF7P, CH17-478G19.2, MYH1, PAGE5, RPL23AP1, MRPS6P2, HSD3B1, TRAC, CTC-250P20.2, RP5-1059H15.1, IFITM4P, RP11-505K9.4, RP11-690I21.3, BP-2171C21.2, SNX18P26,
RP11-474N8.9, CTD-2547E10.6, SPATA20P1, UOX, H3C1, SPTLC1P1, RP11-23J9.6, RP11-64D22.5, RP11-741G21.1, PGAM2, FADS2B, ABCB1, AC010642.2, XX-FW81066F1.2, FLVCR2, IL36RN, RP11-402G3.5, HNRNPA1P17, C5orf67, RP11-536C10.20, CCDC179, AC073464.7, IGHVII-44-2, IMPA1P1, FAM25A,
HNRNPA1P7, SVIL2P, RPL23AP51, HMGN2P20, STPG4, HMGN2P28, OR5BA1P, RP11-495P10.9, ALPP, RP11-274B21.12, CTC-479C5.6, RPL23AP18, LYZ, RP11-128B16.5, XKR7, RP11-382B18.5, ZBTB32, SASH3, HMGN2P27, ACKR5, ENPP7P2, RP11-885B4.2, PPP2R2D, RP11-77K12.5, OOSP1,
RP11-478C6.2, SNX18P2, RP11-262H14.11, RP11-425L10.1, RP11-214K3.25, HMGN2P35, RP11-903H12.5, RP11-141C7.2, RP11-96C23.11, AL365273.1, OR5BT1P, AP005242.1, PGBD4P3, FAM25G, RP11-58C22.1, RBBP4P2, BMS1P3, AC005779.2, SMIM31, PFN1P4, OR56B4, AP002884.2, RP11-756A22.7, IFNWP19, PMM2,
RP11-23J9.3, MT1DP, NLRP3P1, AC073135.8, CICP6, AKR1C7P, CTC-295J13.3, CTD-2012B7.1, AC090958.5, CD99P1, RP11-454P7.3, RP13-210D15.9, OR8T1P, AC243587.1, HMGN2P5, RP11-193F5.4, ACTN3, RAB44, TRGV2, AF011889.5, ZNF705EP, RP11-550I24.3, ENPP7P4, XXBAC-BPG181B23.6, HNRNPA1P62,
AC213203.1, H2BP2, C3orf85, MYADML2, RP11-72I2.1, RP11-755J8.1, BP-2189O9.2, GS1-259H13.13, SMIM35, RP11-605P22.1, PIK3R6, CSPG4P13, RP4-614O4.11, RP11-212P7.1, RP11-250H24.2, RP5-875O13.7, CD101, AP1B1P1, KCNJ10, MED28P7, RP11-1281K21.2, ULK4P2, CCDC175, FAM27B, RP11-83J16.3

Transcription factor: LTF (lactotransferrin)
